intracellular pH elevation
Canis lupus familiaris, Gene Ontology annotations

Any process that increases the internal pH of a cell, corresponding to a decrease in hydrogen ion concentration.

Identifier: GO:0051454
Synonyms: cell pH elevation; cellular alkalinization; elevation of cellular pH; intracellular alkalinization; pH elevation in cell
Parent terms: is a regulation of intracellular pH
Child terms with annotated genes: lysosomal lumen pH elevation (3)
Aspect: biological process
Evidence codes: IEA electronic annotation; ISS sequence or structural similarity

Genes annotated directly (1):
- CFTR (CF transmembrane conductance regulator): involved in, IEA; ISS

Further genes annotated to more specific terms (3):
CLN3, SLC45A2, SLC7A11
